# rno-miR-221

Organism: Rattus norvegicus
Source: miRecords validated targets

Validated targets (1):
- Cdkn1b (cyclin-dependent kinase inhibitor 1B): PMID 19150885
